# KIN (Kin17 DNA and RNA binding protein)

Organism: Homo sapiens
Source: ChEA3 tissue library, skin
Content: genes co-expressed with the factor in samples of this tissue

Co-expressed genes (300):
NUGGC ZNF527 LRRC74B ZBTB8B MS4A10 ZNF713 SLC5A5 CYP1A2 ZNF793 RP11-169L17.3 NPFFR1 LGI1 ZNF554 SCRG1 CNR2 CTD-2521M24.4 CCNB3P1 CA5A SAG RP11-15G8.1 PDZD7 ANKS4B C5AR2 LRRC19 SSTR2
HCAR1 TMEM266 AC156455.2 WDR31 GPR83 FFAR2 RBM22P2 MOGAT3 AC073065.3 HIF3A ATP1A4 GTF2IRD2 ZNF556 CNDP1 ZNF382 TCF23 SCIMP ZNF891 RPLP0P2 RP11-551L14.4 RP11-586D19.1 RBM20 RBFOX3 AP4S1 CEACAM22P
ZNF774 ZNF283 PTGES3L MEFV TLCD2 SLC29A4 F2RL3 USHBP1 ZNF383 KCNMB1 SLC36A2 YIPF4 FBXO48 CACNA1D MRPS17P1 ZNF70 ADGRD2 PDE4C ZNF716 C2orf92 ASB18 PLEKHD1 EFCAB11 WHAMMP2 XKR4
RASGRP4 LILRA5 TERB1 AICDA MORN3 CATSPERG NCMAP UPB1 TIPE1 NKAP RHBG MTCO1P25 ZNF320 KIAA1210 AC110926.4 TRIM73 RP11-270M14.1 ZNF506 SPIB PDE11A HMGB1P8 CRPPA ZYG11A MOBP CTB-134H23.3
CTC-281F24.3 C2orf81 RP11-484L7.1 GPALPP1 FRRS1L SNTG1 NLRP12 PEAK3 CMB9-22P13.1 ABHD1 HAMP SRARP SLC19A3 ERCC4 MPLKIP ZNF200 RASGRP3 SLC25A16 FUT2 IL12RB1 KB-1980E6.2 IZUMO2 PTCHD1 MYT1L TMEM191C
SLC13A5 PSPN RSKR SMIM31 KCNK3 BCL2L15 KCNG4 SLC26A8 RP1-34L19.1 TSLIG3C RP11-44F14.1 CCDC200 DIRAS2 ACBD7 AFMID ZBTB25 RP11-354K4.1 ALG14 PGBD4 FAM153CP CFAP74 GP2 TPTE2P2 SPATA21 SLC11A1
RP11-286N22.8 RP11-503N18.5 ZBTB8A CHST12 AP3B2 RSRC1 CTRC ZNF397 CYP3A43 HSP90AB7P TMEM105 CRX RP11-583F2.1 RNFT2 MYH7B RAD9B AC019109.1 RP11-229P13.2 CLNK ANKS1B DACT3 CDH7 ZNF969P AC083899.1 AC016712.1
RP11-307A17.2 SFI1 LINC03042 RP11-77H9.1 FCAR CCDC198 ZNF26 BCL2L14 WDR97 GDPGP1 ZNF835 ZNF674 SVOP VSIG1 MIR9-1HG SLC19A4P PPP5D1P FCRL2 ZNF785 C2orf80 AC111200.2 STMND1 RHD ZNG1E SLC28A2
RP4-701O16.5 FN3K PCDHB1 ABCC6 CHRNA7 ZNF169 HYPK MKRN9P RP3-499B10.3 BRDT ZNF268 SLC60A2 GPLD1 OR7D2 RP11-44M6.3 DRAXIN ELOCP33 LILRA6 TMEM213 ASGR1 ZNF844 RP11-111M22.2 IDO2 FFAR4 NIBAN3
CDH17 RND1 CSF2RA RP11-536P16.8 BTG4P1 KLB MTND5P22 RP11-124D2.7 RP11-192I24.1 RP11-58E21.1 NENFP3 RP11-1081L13.5 SCN3B SIGLEC10 PNLIPRP1 CCL16 CTCFL SLC35E3 TSPY23P UBDP1 MS4A2 MARVELD2 WI2-2221J1.1 RP11-317O24.3 LLNLF-191E4.2
IGHVIII-47-1 RP11-475F14.1 RP11-586K12.7 RP11-651H2.1 RP11-373F14.2 AL133475.1 ELOCP12 ELOCP6 AC098784.1 IGHVIII-67-3 GU182353.5 RP11-598G2.1 AC007967.2 LA16C-60G3.5 AC005176.3 RP4-562D20.2 TRAPPC2P8 CH17-223I5.10 IGLVI-42 IGLV3-31 RP4-655C5.7 DAND5 ZNF766 RP11-726G23.8 MRPS18BP1
DNAJC19P2 IGKV3-34 IGHVIII-67-2 RP11-586K12.5 RP5-837O21.8 REXO1L9P ELOCP10 ELOCP34 RAB9AP5 IGHVIII-25-1 RP1-81D8.6 USP9YP16 CTD-3216D2.4 RP11-413N13.1 LL22NC03-102D1.16 IGHVII-67-1 RP11-536C10.22 GU182338.2 RP11-5K16.3 RP11-529J17.5 LSM1P2 IGHVIII-26-1 AC006445.1 TMEM145 MTND3P20
